Organism: Homo sapiens
Source: DisGeNET, all sources
Class: Disease or Syndrome

Score 0.3 or more (1):
ACVR2B

Score 0.1 to 0.3 (28):
- AP1B1 (adaptor related protein complex 1 subunit beta 1)
- DNAH5 (dynein axonemal heavy chain 5)
- MEGF8 (multiple EGF like domains 8)
- PCSK5 (proprotein convertase subtilisin/kexin type 5)
- RFX3 (regulatory factor X3)
- ZIC3 (Zic family zinc finger 3)
- DNAH11 (dynein axonemal heavy chain 11)
- FOXH1 (forkhead box H1)
- SLIT2 (slit guidance ligand 2)
- DNAI1 (dynein axonemal intermediate chain 1)
- ODAD2 (outer dynein arm docking complex subunit 2)
- CFC1 (cryptic, EGF-CFC family member 1)
- CC2D2A (coiled-coil and C2 domain containing 2A)
- CPLANE2 (ciliogenesis and planar polarity effector complex subunit 2)
- BICC1 (BicC family RNA binding protein 1)
- IFT74 (intraflagellar transport 74)
- CEP290 (centrosomal protein 290)
- TMEM67 (transmembrane protein 67)
- DRC1 (dynein regulatory complex subunit 1)
- MMP21 (matrix metallopeptidase 21)
- CIROZ (ciliated left-right organizer protein containing ZP-N domains)
- ANKS6 (ankyrin repeat and sterile alpha motif domain containing 6)
- TBC1D32 (TBC1 domain family member 32)
- WDR62 (WD repeat domain 62)
- DEMA1 (DPM1 ER membrane anchor 1)
- CCDC39 (coiled-coil domain 39 molecular ruler complex subunit)
- DNAAF3 (dynein axonemal assembly factor 3)
- CFC1B (cryptic, EGF-CFC family member 1B)

Disease: HETEROTAXY, VISCERAL, 4, AUTOSOMAL
UMLS: C3151057
